Pathway: hereditary coproporphyria pathway
Species: Homo sapiens
Database: Rat Genome Database Pathway Ontology annotations
Description: An autosomal dominant liver porphyria due to deficiency in the coproporphyrinogen oxidase gene.
Identifier: PW:0001981
Synonyms: coproporphyrinogen oxidase deficiency pathway; hereditary coproporphyria disease pathway; hereditary coproporphyria porphyria pathway
Parent terms: is a hepatic porphyria pathway
Evidence codes: EXP inferred from experiment

Genes annotated directly: EXP from SMPDB (15):
ALAS1 HMBS FECH HMOX1 GUSB UGT2B11 PPOX ALAD COX10 CPOX UROD UROS COX15 BLVRA FTMT
